Organism: Homo sapiens
Source: ChEA3 tissue library, lung
Content: genes co-expressed with the factor in samples of this tissue

Co-expressed genes (300):
TUBAP4, RP11-275I14.2, RP11-478C6.4, EEF1B2P5, OR6M1, RP11-8P13.1, RP11-93O14.1, RP11-224O19.5, RP4-533D7.3, RP11-304C16.3, RP3-452M16.1, YWHAZP7, BPIFA3, ARL5AP4, RP11-289K10.1, CTD-2224J9.4, CH17-264B6.4, EDDM3DP, ACTR3P2, PABPN1L, HNRNPA1P56, CTD-3131K8.1, PKMP4, TMSB10P2, C12orf71,
AC069063.2, AF224669.3, RP11-736I10.2, MMP21, CTB-2L9.1, ZNF17, SPDYE17, CYP2AB1P, RP11-466F5.4, PTGES3P3, RPL21P38, SPDYE3, EQTN, YWHAEP5, CTA-313A17.3, RP11-480N24.4, RP1-181J22.1, HMGN2P9, NTAN1P2, RP3-340B19.2, CTC-360J11.4, RP3-323K23.3, RP11-85G20.1, AC008065.1, RPL10P14,
AC007563.4, SHLD2P2, RP11-613H2.2, RPS27P25, ARMH3, RP11-57G10.1, RP5-1174J21.2, AL022397.1, SFT2D3, ATP8A2P3, RPL9P25, RPS15AP5, RP11-283C24.2, FRG2C, RPS4XP11, F8A2, GPD2, RPL9P3, RP11-269M20.1, HNRNPKP1, RP11-175B9.2, RP11-343H5.4, POU3F1, AC104634.3, KRT17P4,
RP11-152C15.1, RPL21P110, GAPDHP23, KCNIP3, RP1-152L7.9, PRAMENP, RP5-882O7.4, AC104451.2, OR7A17, RP11-407P2.1, FTLP5, AC004980.9, RPL21P24, RP11-536P16.5, RP11-734E19.1, HLA-DRB2, AC104389.32, PPP1R2B, LA16C-17H1.3, MON1A, RP11-120J4.1, MT1H, RP11-192C21.1, PRDM12, HMGN2P4,
RP1-22N22.1, AC017079.4, CTD-2349B8.1, GAPDHP31, CTD-3236F5.1, RP11-129B9.1, AP001052.1, RP11-9D8.1, G6PC1, SUPT20HL1, DYNLL1P3, LRRC37A7P, PELI3, SC22CB-1E7.1, ZMYM1, PPP1R3E, RP11-30K9.1, CCDC74BP1, MORF4L1P1, RP11-85G20.2, HLA-U, RP11-597D13.7, RP11-365F18.1, ALDOAP1, PMS2P5,
ZNF146, RP11-451M19.2, FTLP2, CDK4P1, RP11-73B8.1, RPL39P5, C9orf153, SNTG2, CLIC1P1, RP11-193E15.4, RP11-136I14.3, AP000687.1, DCAF17, CFAP95, ADAMTS13, ZNF790, RP11-481E4.1, TGFBR3L, CTB-159G17.3, EEF1A1P2, RP11-529H20.3, OR1AB1P, C5orf22, MCRS1, UNC93B6,
PMS2P9, LDHAP3, AC007679.1, RPL21P18, CTD-2301A4.3, NPB, ZFP30, RP11-266L9.4, NOL3, KRT26, GAPDHP1, TAS2R4, ZFP14, HNRNPKP4, TUBA5P, RP11-516A11.1, RP11-114H23.3, CELA2A, SPDYE15, ZNF813, GAPDHP74, CTD-2313J17.3, GAPDHP71, GVQW1, LDHAP5,
RPL21P44, RP11-216N14.7, RP11-415K20.1, ARL14EP, ARHGAP42P4, RP11-144L1.8, RP11-140L24.3, RPL13AP7, GAPDHP25, EEF1DP1, MGA, RP11-500M8.7, ZC3H12B, PMS2P3, AC092155.1, MESP2, C3orf85, SPDYE2B, RP11-734J24.1, RP11-762H8.2, RP11-302F12.1, TET1, IQCF3, AC009060.1, TBL1X,
VBP1, RP11-112N19.2, GAPDHP38, ZNF826P, DIS3L, HLTF, PSMD10P2, RIF1, MIB1, RPL23AP37, EPC2, NDUFA9, RP11-209M4.1, KRT8P24, IRGM, ALG10B, HMGN2P17, ZNF726, DPY19L4, TRGJP2, INTS8, P2RX3, REST, GDPD1, AL691477.1,
TP53BP1, RPS18P12, RP11-310N16.1, ARID2, NANOGNB, RBM12B, AC006386.1, AC012005.1, CTD-2192J16.15, EEF1GP1, RP11-51O6.1, UBA2, FTLP14, HNRNPA1P21, CPSF2, RP11-234B24.6, HDDC3, YWHAZP2, RP11-244E17.1, ZNF669, NDUFS1, CEP89, TRAV39, RP3-393E18.1, AC002075.4,
RPL13AP25, AC093826.1, MFSD6, DPY19L3, PYGM, TNKS, RFC1, CLK4, LYL1, ZSCAN2, MTMR14, SLC25A41, SLC35F5, DCK, TAOK1, JMJD4, RASAL1, RPL21P28, RP11-69L16.5, ZNF175, ZNF839, CABYR, RP11-267J23.1, CEP192, TMTC3,
FTH1P1, ZBED6, SMIM15, RP11-777J24.1, ZNF329, PYGO1, UBQLN1, ECT2, ZNF286A, RP11-302B13.5, RP11-941H19.1, TPI1P1, RP11-210N13.1, MTX3, ZNF532, CCDC198, RP11-307E17.11, DHX57, RAP2A, POMK, GAPDHP29, LRRC49, LIM2, URI1, TWF1

Transcription factor: ZNF260 (zinc finger protein 260)
